abnormal conditioned emotional response
Mus musculus, Mouse Genome Informatics, Mammalian Phenotype annotations of single-gene genotypes

anomaly in an emotional response that has been acquired by conditioning

Identifier: MP:0002806
Synonyms: conditioned emotional response anomalies
Parent terms: is a abnormal associative learning

Genes whose perturbation gives this phenotype (4):
- Gabra2 (gamma-aminobutyric acid type A receptor subunit alpha 2): Gabra2<tm1Dns>/Gabra2<tm1Dns> PMID:18313124
- Shank3 (SH3 and multiple ankyrin repeat domains 3): Shank3<tm1.2Bux>/Shank3<tm1.2Bux> PMID:24652766
- St3gal4 (ST3 beta-galactoside alpha-2,3-sialyltransferase 4): St3gal4<tm1.1Bsi>/St3gal4<tm1.1Bsi> PMID:25066807
- Tmem35a (transmembrane protein 35A): Tmem35a<tm1.1(KOMP)Vlcg>/Y PMID:27170659
